Relations of Homo sapiens EVA1C in MSigDB transcription factor motif sets, through Pathway Commons

EVA1C has its expression controlled by AR; E4F1; FOXO4; GATA1; HSF1; HSF2; MAZ; NF1; NR3C1; PAX3; POU2F1; SOX5; SP1; SP3; SRF; STAT4; TCF3.